GO term: protein K48-linked ubiquitination
Species: Rattus norvegicus
Database: Gene Ontology annotations
Description: A protein ubiquitination process in which a polymer of ubiquitin, formed by linkages between lysine residues at position 48 of the ubiquitin monomers, is added to a protein. K48-linked ubiquitination targets the substrate protein for degradation.
Identifier: GO:0070936
Synonyms: protein K48-linked polyubiquitination
Parent terms: is a protein polyubiquitination
Aspect: biological process
Evidence codes: IBA biological aspect of ancestor; IDA direct assay; IEA electronic annotation; ISO sequence orthology; ISS sequence or structural similarity

Genes annotated directly (17):
- Amfr (autocrine motility factor receptor): involved in, IBA; IEA; ISO
- Asb3 (ankyrin repeat and SOCS box-containing 3): acts upstream of or within, ISO
- Btrc (beta-transducin repeat containing E3 ubiquitin protein ligase): acts upstream of or within, ISO | involved in, IEA; ISO
- Cul1 (cullin 1): acts upstream of or within, ISO | involved in, IEA; ISO
- Cul3 (cullin 3): involved in, ISS; IEA; ISO
- Fbxo38 (F-box protein 38): involved in, IBA; IEA; ISO
- Hace1 (HECT domain and ankyrin repeat containing, E3 ubiquitin protein ligase 1): involved in, ISS; IEA; ISO
- Npb (neuropeptide B): involved in, IEA
- Peli1 (pellino E3 ubiquitin protein ligase 1): acts upstream of or within, ISO | involved in, ISO
- Rbx1 (ring-box 1): acts upstream of or within, ISO | involved in, IEA; ISO
- Rnf170 (ring finger protein 170): acts upstream of or within, ISO | involved in, ISO
- Rnf4 (ring finger protein 4): involved in, IDA PMID:18408734
- Skp1 (S-phase kinase-associated protein 1): acts upstream of or within, ISO | involved in, ISO
- Ube2d2b (ubiquitin-conjugating enzyme E2D 2B): involved in, IBA; ISO
- Ube2d4l1 (ubiquitin-conjugating enzyme E2D 4 like 1): involved in, IBA
- Ube2e3 (ubiquitin-conjugating enzyme E2E 3): involved in, IBA; ISO
- Znrf1 (zinc and ring finger 1): involved in, IBA; IEA; ISO

Genes annotated directly: involved in, IEA; ISO (36):
- Anapc1 (anaphase promoting complex subunit 1)
- Anapc11 (anaphase promoting complex subunit 11)
- Anapc13 (anaphase promoting complex subunit 13)
- Anapc2 (anaphase promoting complex subunit 2)
- Anapc4 (anaphase promoting complex subunit 4)
- Anapc7 (anaphase promoting complex subunit 7)
- Bfar (bifunctional apoptosis regulator)
- Cdc23 (cell division cycle 23)
- Dtx3l (deltex E3 ubiquitin ligase 3L)
- Fbxo7 (F-box protein 7)
- Itch (itchy E3 ubiquitin protein ligase)
- Kcmf1 (potassium channel modulatory factor 1)
- Marchf5 (membrane associated ring-CH-type finger 5)
- Marchf6 (membrane associated ring-CH-type finger 6)
- Mycbp2 (MYC binding protein 2)
- Nedd4l (NEDD4 like E3 ubiquitin protein ligase)
- Prkn (parkin RBR E3 ubiquitin protein ligase)
- Rnf5 (ring finger protein 5)
- Rnf6 (ring finger protein 6)
- Syvn1 (synoviolin 1)
- Tnfaip3 (TNF alpha induced protein 3)
- Topors (TOP1 binding arginine/serine rich protein, E3 ubiquitin ligase)
- Trim21 (tripartite motif-containing 21)
- Trim25 (tripartite motif-containing 25)
- Trim31 (tripartite motif-containing 31)
- Trim36 (tripartite motif-containing 36)
- Trim45 (tripartite motif-containing 45)
- Trim55 (tripartite motif-containing 55)
- Trim6 (tripartite motif containing 6)
- Trim65 (tripartite motif-containing 65)
- Ube2c (ubiquitin-conjugating enzyme E2C)
- Ube2h (ubiquitin-conjugating enzyme E2H)
- Ube2k (ubiquitin-conjugating enzyme E2K)
- Ube2t (ubiquitin-conjugating enzyme E2T)
- Ube3a (ubiquitin protein ligase E3A)
- Ube3c (ubiquitin protein ligase E3C)

Genes annotated directly: involved in, ISO (27):
Ubr5 Arih2 Anapc10 Anapc16 Nt5c2 Rnf115 Ifi27 Ube2e1 Kbtbd7 Ube2q2 Rnf216 Trim32 Skp2 Ttc3 Ube2e2 Fbxo9 Ube2r2 Cdc34 Ube2g2 Cdc16 Kbtbd2 Mid2 Ube2a Kbtbd6 Rnf126
Dtx4 Spsb3

Genes annotated directly: involved in, ISS; ISO (14):
Rnf152, Cdc26, Rnf187, Rnf34, Rnf146, Anapc5, Ube2g1, Anapc15, Ube2b, Huwe1, Rffl, Cdc27, Ubr4, Klhl3

Genes annotated directly: involved in, ISS; IBA; ISO (4):
Ube2d3, Ube2d1, Rnf8, Ube2d2
